Set: protein disulfide oxidoreductase activity (GO:0015035)
Species: Caenorhabditis elegans
Database: WormEnrichr library Coexpression Predicted GO Molecular Function 2018
Set type: genes predicted for the term from their co-expression with genes already linked to it

Genes (176):
aat-1, acn-1, acsd-1, agt-1, alkb-1, arf-6, arl-5, arx-3, arx-5, arx-7, asd-2, B0336.13, bca-2, best-8, bli-5, C01G10.7, C25H3.14, C36E6.2, C47G2.3, cal-1, cdd-1, ceh-16, cht-4, chw-1, comt-5,
coq-3, cyn-1, cyn-3, cyn-5, cyn-6, ddx-35, djr-1.1, dnj-21, dpy-18, dsh-1, dtmk-1, eat-16, ech-6, efn-2, eif-3.K, emg-1, exc-4, F10E9.4, F11E6.8, F23C8.13, F26D11.1, F35H10.10, F35H10.5, F36D4.4, F37F2.2,
F45H10.2, F56C11.3, fkb-1, frh-1, fut-6, gly-8, gtf-2A2, gtf-2H4, his-35, his-71, hpo-18, hut-1, ife-2, iffb-1, inx-17, laat-1, let-381, lhpp-1, lin-1, lin-26, lin-3, lin-42, lsm-4, lsm-5, lsm-7,
M02B7.2, M176.4, mab-5, mai-2, mals-1, mboa-1, mgl-1, moc-6, mpk-2, mrpl-16, mtq-2, mxl-1, nape-1, ndx-4, nsy-4, nuaf-6, nxt-1, pab-2, pfn-3, pnpt-1, popl-4, psf-2, psme-3, ptp-4A2, R02D3.8,
R05D3.6, R06C1.4, R07E4.3, R08D7.7, R12E2.11, R12E2.13, rab-19, rab-35, rab-6.2, ral-1, rfk-1, rib-1, rnf-113, rnf-5, rnh-1.0, rpb-11, rpb-12, rpc-11, rpl-23, rpl-37.1, rpl-37.2, rps-29, sdhd-1, sec-61.B, sec-61.G,
set-29, slc-25A10, snr-5, sra-14, src-2, srf-3, srp-1, strm-1, sucl-1, sym-2, T27E9.2, taf-13, tag-96, timp-1, tin-10, tli-1, tmd-2, tomm-20, tppp-1, trpp-5, tsen-34, tsp-14, tut-1, twk-10, twk-18,
twk-36, twk-49, ubc-14, ubc-19, ubh-1, ucr-11, ufc-1, ugt-50, ugt-60, unc-97, wah-1, wht-1, Y22D7AL.10, Y48A6B.3, Y49F6B.9, Y53F4B.20, Y53G8AR.5, Y53G8AR.8, Y54G11A.9, Y57G11C.33, Y59C2A.1, Y71G12B.17, Y71H2AM.12, Y82E9BR.14, ZC250.2,
znf-593
